Organism: Danio rerio
Source: FishEnrichr library GO Biological Process GeneRIF Predicted zscore
Set type: genes predicted for the term from their co-expression with genes already linked to it

Genes (73):
agt, ak2, aldh1l1, aldh7a1, angptl3, apoa4b.1, apoba, blvrb, bmp2a, cat, cdo1, cldn15lb, cyp1a, cyp27b1, cyp3a65, dio1, dio2, dlst, eepd1, eif3ha, elovl2, esr2a, esr2b, f10, fgf19,
fhl1b, fn1b, foxa2, foxa3, furina, gamt, gapdh, gcgra, ghrb, gpx4a, hamp, hnf1ba, hsd17b4, iars1, igf1, igf2a, igfbp1a, igfbp2a, ihha, kcng4b, leg1.1, leg1.2, met, mitfa, mthfd1b,
nme2b.1, nr5a2, onecutl, park7, pgk1, pgrmc1, pllp, pmela, rbp4, rpl22l1, rpl5a, sdc2, shbg, sigirr, slc16a7, slc26a2, slc45a2, slco1d1, sod1, tfa, tfr2, th2, tm4sf5

Gene set: regulation of proton transport (GO:0010155)
